Organism: Homo sapiens
Source: DGIdb

Targets (5):
- CYP1A2 (cytochrome P450 family 1 subfamily A member 2): DTC
- CYP3A4 (cytochrome P450 family 3 subfamily A member 4): DTC
- ACHE (acetylcholinesterase (Yt blood group)): DTC
- CYP2C19 (cytochrome P450 family 2 subfamily C member 19): DTC
- HSD17B10 (hydroxysteroid 17-beta dehydrogenase 10): DTC

Compound: SKIMMIANINE
